Organism: Mus musculus
Source: miEAA, miRPathDB GO Biological process mature

microRNAs (4):
mmu-miR-1a-3p mmu-miR-206-3p mmu-miR-222-3p mmu-miR-2861

microRNA set: regulation of neuron apoptotic process
